# specification of axis polarity

Organism: Homo sapiens
Source: miEAA, miRPathDB GO Biological process mature

microRNAs (1):
- hsa-miR-4313
